Organism: Gallus gallus
Source: Gene Ontology annotations
Aspect: biological process
Evidence codes: IBA biological aspect of ancestor; IEA electronic annotation

Genes annotated directly (2):
- DCAF5 (DDB1 and CUL4 associated factor 5): involved in, IBA
- WDTC1 (WD and tetratricopeptide repeats 1): involved in, IBA

Genes annotated directly: involved in, IEA (6):
ANGPTL4, ERLIN1, RFWD2, UBR4, ERLIN2, BRCA1

Further genes annotated to more specific terms (2):
- PIBF1 (progesterone immunomodulatory binding factor 1)
- SIRT1 (sirtuin 1)

GO term: negative regulation of fatty acid biosynthetic process
Any process that stops, prevents, or reduces the frequency, rate or extent of the chemical reactions and pathways resulting in the formation of fatty acids.
Identifier: GO:0045717
Synonyms: down regulation of fatty acid biosynthetic process; down-regulation of fatty acid biosynthetic process; downregulation of fatty acid biosynthetic process; negative regulation of fatty acid anabolism; negative regulation of fatty acid biosynthesis; negative regulation of fatty acid formation
Parent terms: is a regulation of fatty acid biosynthetic process; is a negative regulation of fatty acid metabolic process; is a negative regulation of lipid biosynthetic process
Regulates: negatively regulates fatty acid biosynthetic process
Child terms with annotated genes: negative regulation of prostaglandin biosynthetic process (2)
